Compound: aclidinium bromide
Species: Homo sapiens
Database: DrugCentral

Targets (5):
- CHRM3 (cholinergic receptor muscarinic 3): antagonist; mechanism of action; pKi 10.15; gpcr
- CHRM2 (cholinergic receptor muscarinic 2): pKi 10.1; gpcr
- CHRM5 (cholinergic receptor muscarinic 5): pIC50 9.8; gpcr
- CHRM4 (cholinergic receptor muscarinic 4): pIC50 9.7; gpcr
- CHRM1 (cholinergic receptor muscarinic 1): pKi 10.1; gpcr
